Hus1
Mus musculus, miEAA, miRTarBase mature

microRNAs (3):
mmu-miR-15a-5p mmu-miR-340-5p mmu-miR-34b-5p
